DR1 (down-regulator of transcription 1)
Homo sapiens, ChEA3 tissue library, all tissues

Content: genes co-expressed with the factor in samples of this tissue

Co-expressed genes (300):
GBP1P1, PCDHGA10, SULT1A1, MTHFD2P1, PCNX2, PDGFA, CDKL1, BROX, TTC39C, DCUN1D3, PPM1N, RNASEH2B, BAG4, FANCD2, PGBD4, PCDHB1, GCM1, RP11-93O17.2, CAPZA1, HMGN1P14, KLLN, TMEM33, VDAC1P8, ZNF121, DPPA4,
AC008686.1, TMTC3, EIF4E, ANP32E, ZNF578, RO60, SLC30A7, RPS3AP46, RAP2C, RAB12, ZFX, PAN3, CSF2RA, CHST5, ZNF66, RP11-354K4.1, TRIM72, RP11-43P5.1, ZNF688, HNRNPA1P54, EXOSC6, LRRC37A, PAFAH1B2, RSRC1, MARVELD2,
TRA2A, RHD, RBBP5, SLC25A48, PLAG1, HNRNPH1, SALL4, ADNP, MEMO1, GPLD1, RSKR, MAS1, CD47, MYO3B, MIER1, RP11-113I24.1, UBTFL9, EMX2, CCNC, ARHGEF10, FKBP9P1, TOR1AIP2, ALG14, ZNF493, CFAP251,
SSH1, ZNF891, NUP155, NTNG1, GPR35, TLK1, CNR2, PARD6B, STMP1, UBTFL11, DCUN1D1, IBA57, RPS2P45, MIMS1, THAP5, SMAD2, TRIM59, SCUBE1, CPEB1, SPATA4, ABC7-42418200C9.1, BCL10, SLC60A2P1, RAD52, GSTO2,
FEM1A, ARIH1, ZC3HAV1, MMACHC, CASP2, EIF2S3, SFI1, BTN3A2, CACNA1A, SET, ZNF207, SERAC1, NOCT, NUDT19, SKIL, RP5-928E24.4, CNOT9, CEP43, PPP1CB, GAN, SAMD12, COG8, RPGRIP1, AC091493.1, H4C15,
SENP5, USF1, PLEKHA3, BRIX1, GPR85, MMS22L, HTATSF1P1, ZNF451, DNMT3A, RHOXF2B, SKA1, NABP1, PTGIR, PHC3, BET1, TTL, ZDHHC13, RC3H1, TIMM50, GPALPP1, KIAA1210, ARK2C, NOG, CENPL, EAF1,
SCRG1, TFAP4, SLITRK5, BPNT1, ZNF431, RP11-503N18.5, THUMPD1, DNAJB5P1, ZNF557, AC000367.1, ALG10B, ZNG1E, MIX23, BTBD7P1, ASB3, PER2, RRP15, RP11-628J14.1, TBL1XR1, TIAL1, FMR1, PPP3CA, ARF6, FAM76A, STRN3,
RP1-34L19.1, LRP12, XRCC2, SENP2, RP11-38O23.4, LCLAT1, GPATCH2, ATF6, PIP4K2A, C6orf62, TRA2B, RP3-455H14.1, SPATA17, ZNF100, WNT3, SEH1L, FGF8, DEPDC1, MGA, PPARA, FLCN, CSTF1, NAA15, SHOX, EFR3B,
LIN7C, DNAJA2, SRGAP1, ZNF383, NUP50, GDPGP1, RAB21, EIF5A2, RYBP, SIKE1, PDE12, EIF2S1, BLM, RAP1B, CLN5, SLC35F2, MZT1, NUP43, NHLRC2, ZBTB20, RBBP4, MRPL42, RP11-484L7.1, MOB1A, G3BP1,
MDM4, HMGN1P18, SUZ12P1, TMEM68, DHX33, SRGAP2B, MARCHF6, SAR1A, WDR36, RP11-350G24.2, DCAF10, CNOT7, OSBPL6, RP11-358L22.2, DMAC2L, RP11-24B13.2, PIAS2, TMX1, CACUL1, MS4A2, SLITRK2, DIS3, HAUS5, CEPT1, TNFSF4,
NIP7, CYSLTR1, ERCC4, SHISA9, FBXO48, SRSF6, CCNT2, HELLS, SLX4IP, KCNJ3, COMMD10, ZNF414, LSM12, DCP2, VSIG10, ZNF101, LRTM1, RIPPLY3, FUBP1, AFMID, BCDIN3D, MARCKSL1P2, NOL9, PARPBP, MRPS23,
RP11-154D6.2, DIMT1, SAG, LIN54, NOVA2, BCAS4, RP11-329N22.2, NIFKP4, AEBP2, NUBPL, RP11-111M22.2, ZNF320, ZNF26, SCLY, MAPK1IP1L, PMAIP1, U2SURP, KRTAP5-4, RREB1, EIF1AD, RPL32P3, STXBP3, FZD5, APOBEC3D, TOX4
